Organism: Mus musculus
Source: miEAA, miRWalk GO mature

microRNAs (27):
mmu-miR-7b-5p, mmu-miR-190a-5p, mmu-miR-425-5p, mmu-miR-17-5p, mmu-miR-149-5p, mmu-miR-181a-5p, mmu-miR-24-3p, mmu-miR-181b-5p, mmu-miR-19b-3p, mmu-miR-455-3p, mmu-miR-18a-5p, mmu-miR-132-3p, mmu-miR-9-5p, mmu-miR-340-5p, mmu-miR-26a-5p, mmu-miR-503-5p, mmu-miR-34b-5p, mmu-let-7b-5p, mmu-miR-15a-5p, mmu-miR-124-3p, mmu-miR-301b-3p, mmu-miR-210-3p, mmu-miR-758-3p, mmu-mir-132, mmu-miR-362-5p,
mmu-miR-7578, mmu-miR-324-3p

microRNA set: GO0009749 response to glucose stimulus
